HES1 (hes family bHLH transcription factor 1)
Homo sapiens, ChEA3 tissue library, pancreas

Content: genes co-expressed with the factor in samples of this tissue

Co-expressed genes (300):
PROC, IGDCC3, SERPINF2, NR2F6, IGFBP2, BCAM, ARID3A, BTG2, RPRM, GATA4, TLCD4, CAMSAP3, FIGNL2, LLGL1, FAM171A2, ZFP36L2, NRXN3, AC104131.1, PPP6R2P1, EBF4, HOXA1, TMEM178A, IHH, PLD3, WFDC2,
PLEKHG6, VTN, PPP1R3B, HS3ST4, FOXA2, CPZ, FOXA1, EMID1, HOXA4, CRISPLD1, ISX, IFT140, SERPINF1, LMX1B, CHGA, RCOR2, ZNF703, QPRT, HOXB1, PPP2R3B, CPXM1, CRTC1, SOX21, C2CD4C, ZMYM3,
DEFA6, HES4, FGF11, NDNF, PGM5P4, HPN, PNMA3, IER2, ARSLP1, GFRA1, CLIC6, ITIH1, RNF208, SBK1, CLSTN3, ARHGAP42P2, RP5-961K14.1, MARCKS, RBPMS, NIPSNAP1, GUCA1A, RNF224, RBM46, CASKIN1, CBARP,
ECE1, CGN, MAF, IER5L, NEUROD4, LRCH2, GRIN3B, FREM2, CADM4, LRRC4B, ACSS3, MOXD1, FRZB, FOXJ1, ZNF764, LRAT, DDC, AQP10, NYNRIN, FOXP4, SLC34A3, MKRN4P, KDM6B, MVB12B, NEFL,
RAD1P2, FBRSL1, TMEFF1, ARID3B, SSC4D, SOX1, PCDHGB4, HIC2, P2RX4, GFRA3, HNRNPA0, LINC00265-2P, IGF2, STARD10, CTXN1, SOX2, PRR5-ARHGAP8, GPC4, F7, ISYNA1, SPINT1, ELFN1, GPBAR1, AC023274.6, CCDC8,
CYP27A1, KCNH6, C1QL2, LHFPL1, ARX, SMTNL2, PBXIP1, CTD-2313D3.1, RP11-40A7.2, BRD3, HABP2, HES6, MAN2B1, CFAP77, ULK1, GAL3ST3, FTCD, KLHDC8B, CADM3, LMX1A, CDKN1C, GALM, ADAMTS7, KCNH8, FZD2,
TMEM190, GALNT16, KDM4B, CCDC120, PCDH19, NARF, PRM1, NOL4L, ATF3, MEX3D, OBSL1, GPR50, HES5, AC096582.8, FEV, CRABP1, WSB1, VSTM2L, VIL1, SMIM10L2B, MID1IP1, IRF2BPL, VANGL2, DDAH2, RPRML,
PDE11A, ZNF219, MMP15, NPW, ARSL, GAL3ST1, ZNF444, RP11-350D17.3, CD177, VWCE, PCBP4, PCDHB5, PLPPR3, DSC2, MSI1, CCDC154, TUBB2B, MEIS3, NPHS2, KCNT2, APOE, SSBP3, OTUD5, MARCKSL1, EFS,
PCDHB2, HS6ST2, RP11-104C4.4, CDH3, TRNP1, WDR86, PGAP6, PBX2, UBD, LY6H, P3H4, MFAP2, RNF44, GATA6, SERPINA11, FAM181A, EGR1, ZNRF1, SAT1, HOXA5, GOLGA2P10, C2orf69P3, JPH3, SOX3, VPS37D,
WFIKKN1, FGFR4, ANKRD66, GLB1, HOXD1, CDHR3, SOX11, RP5-1187M17.10, CASK, TFAP2B, PTOV1, GLYATL3, IRF2BP2, REC8, CERS4, SLC25A29, RARB, SEMA6A, CH17-478G19.2, NHSL3, EFEMP2, MDK, ZFP36L1, RHOU, NINL,
SYNPR, RP4-669L17.8, BCL7A, CYSRT1, CLDN4, RRBP1, CTD-2021A8.2, MAP3K19, SP8, LOXL3, LL22NC03-24A12.9, CIMIP2B, PRMT2IP, DRC1, DSP, ZNF775, LAMA1, WNT6, OVOL1, OR2I1, LRRN1, DMRT3, GPRC5C, AC009336.19, TMEM74B,
HOXA3, SSBP4, WDR38, RP11-344E13.1, CD276, ANKRD53, CLIC5, HMX1, ART5, OR4F2P, IRX1, NECTIN2, GPC2, MED25, FAM181B, BSG, JUN, LCN9, MIDN, CCDC60, CBLIF, PMEL, MFAP4, EFNA3, MARCHF9
